platelet formation
Danio rerio, FishEnrichr library Phenotype GeneRIF Predicted zscore

Set type: genes predicted for the term from their co-expression with genes already linked to it

Genes (102):
ctsk, fbn3, col12a1b, lama5, il6st, adgra2, lum, zbtb16a, plod1a, ccdc80, col1a1a, tbx2b, itgav, itga8, loxl3b, igf2b, foxc1a, smad1, mmp15a, cnn2, mmp15b, egfra, creb3l2, scube3, prdm5,
gna12a, pdgfrb, scinla, ednraa, jag1b, fn1b, tgfb1a, pkd2, kitlga, angptl2b, lmx1ba, cxcl12a, yap1, sox10, tgfb3, flt4, foxc1b, notch2, ntn2, krt8, klf6a, kank2, cdon, itgb1a, pmelb,
col18a1a, piezo1, mmp14b, sox5, kdrl, erbb2, myh10, mmp14a, ephb4b, timp2a, hmcn2, boc, sox9a, myo1cb, slc12a3, vclb, fn1a, runx1, lamb1a, atp1a1a.5, ltbp3, gli2a, sdc2, adgrg6, hapln1a,
slc4a2a, flncb, macf1a, fzd2, col1a2, angptl1a, sfrp2, myo1ea, mdka, col1a1b, spry4, mafba, lrp5, ackr3b, twist1a, dpt, sparc, mmp2, cxcl18b, myo1b, cyp26b1, acvrl1, lrp2a, hspa12b, lbx2,
hes1, fgfr2
